embryo sac, flower
Oryza sativa, Plant Cell Marker DataBase

Plant Ontology: PO:0025074
Tissue: flower

Markers, experimental evidence (1):
- LOC4349160 (uncharacterized LOC4349160): PMID 28979272
